Organism: Canis lupus familiaris
Source: Gene Ontology annotations
Aspect: biological process
Evidence codes: IBA biological aspect of ancestor; IEA electronic annotation

Genes annotated directly (4):
- STYX (serine/threonine/tyrosine interacting protein): involved in, IBA; IEA
- TTC36 (tetratricopeptide repeat domain 36): involved in, IEA
- FBXO32 (F-box protein 32): involved in, IEA
- KAT2A (lysine acetyltransferase 2A): involved in, IEA

GO term: negative regulation of SCF-dependent proteasomal ubiquitin-dependent catabolic process
Any process that stops or decreases the rate, frequency or extent of SCF-dependent proteasomal ubiquitin-dependent protein catabolic process, the chemical reactions and pathways resulting in the breakdown of a protein or peptide by hydrolysis of its peptide bonds, initiated by the covalent attachment of ubiquitin, with ubiquitin-protein ligation catalyzed by an SCF (Skp1/Cul1/F-box protein) complex, and mediated by the proteasome.
Identifier: GO:0062026
Parent terms: is a negative regulation of proteasomal ubiquitin-dependent protein catabolic process; is a regulation of SCF-dependent proteasomal ubiquitin-dependent protein catabolic process
Regulates: negatively regulates SCF-dependent proteasomal ubiquitin-dependent protein catabolic process
